Transcription factor: Usf2 (upstream transcription factor 2)
Species: Mus musculus
Database: DoRothEA
Confidence scale: A (highest, curated) to E (lowest, predicted from motifs or co-expression)

Confidence A, negative mode of regulation (1):
- Cyp19a1 (cytochrome P450, family 19, subfamily a, polypeptide 1)

Confidence A, positive mode of regulation (34):
Igf2r Fcer1a Hmox1 Abca1 Tcn2 Ctsb Fbp1 Ptgs2 Lipc Apc Cd2 Top3a Thbs1 Atp5f1a Pdx1 Sf1 Apoa2 Cxcr4 Cyp1a2 Tert B2m P4ha1 Pigr Brca1 Brca2
Pklr Slc19a1 Tgfb1 Hoxb4 Ctsd Ptpn6 Tgfb2 Fmr1 Myh9
